Organism: Drosophila melanogaster
Source: FlyBase gene groups

C4 zinc finger transcription factors (ZNC4) (26):
dsf, EcR, eg, Eip75B, Eip78C, ERR, ftz-f1, GATAd, GATAe, grn, Hnf4, Hr3, Hr38, Hr39, Hr4, Hr51, Hr78, Hr83, Hr96, kni, knrl, pnr, srp, svp, tll,
usp

C2h2 zinc finger transcription factors (ZF-C2H2) (272):
prg, Paris, ci, disco, disco-r, CG11560, bdwf, Nnk, CG8159, CG17385, CG17568, M1BP, CG10462, CG10654, CG3065, Cp190, Glut4EF, scrt, CG1233, MBD-R2, sna, ouib, CG14441, CG10669, fru,
Lime, ZIPIC, Dref, btd, peb, CG9215, gl, CG4730, sens, Klf15, zfh1, CG32121, br, CG17806, seq, CTCF, CG17359, CG18011, CG4318, CG11902, CG14710, Hinfp, CG11696, zld, CG17612,
CkIIalpha-i1, MESR4, CG7963, CG6791, CG15514, noc, CG10366, CG7386, lmd, wek, CG12744, CG3847, CG43689, wdn, BuGZ, Prdm13, CG12236, L, CG1663, dar1, CG30020, Sry-delta, Sry-beta, Spps, kmg,
CG9932, salm, Boh1, CG6689, jim, Zif, Asciz, CG8089, CG44002, ranshi, CG4854, CG12769, CG9609, CG4374, CG13775, indra, CG10348, CG1024, CG18262, CG4707, az2, D19A, ham, Kah, opa,
shn, topi, CG11456, D19B, pzg, chn, CG18764, Odj, CG10959, zfh2, ssp, CG4496, CG30431, salr, hb, CG11906, CG2712, Cf2, CG4282, bowl, ich, CG8319, CG10431, CG1529, CG17186,
CG1792, CG2889, CG14711, tsh, CG17328, CG2129, hang, CG34376, CG13287, CG15336, CG14655, CG12219, idc, phol, term, CG17803, CG12605, CG15073, hkb, sens-2, nerfin-2, crol, luna, sqz, CG10631,
Dlip1, CG12054, ttk, CG11398, CG31441, CG2116, ush, CG7101, CG15269, CG3407, Trl, rn, erm, dbr, CG10979, CG2202, CG7271, CG42741, Phs, sob, nerfin-1, CG7691, ovo, CG7368, su(Hw),
tef, CG6254, Clamp, CG4820, CG18476, grau, CG12071, her, cbt, CG14050, ken, dati, CG43347, CG15710, CG42726, trem, sr, dwg, mamo, ab, CG16863, CG18265, Neu2, CG1647, CG8478,
jing, Cph, esg, CG10147, rgr, drm, pad, CG4424, tio, CG9890, Br140, Meics, klu, chinmo, CG3281, CG6765, CG1603, Kr, CG6813, CG17801, CG5245, CG12391, lola, CG11695, CG3032,
CG12299, nom, CG16779, Opbp, Zaf1, CG31224, cg, cas, Kr-h1, CG11247, CG8301, mld, CG8388, CG1602, odd, MTA1-like, Plzf, CG14667, DZIP1, CG6654, wor, Sp1, CG32767, CG15435, Blimp-1,
CG10274, CG17361, CG31388, CG31365, CG2120, kipf, CG10543, CG12942, CG13123, pita, pho, CG7987, CG10321, CG31612, Aef1, CG8944, CG4360, l(3)neo38, zf30C, ATbp, MTF-1, sug

Dmrt transcription factors (DMRT) (4):
- dmrt11E (doublesex-Mab related 11E)
- dmrt93B (doublesex-Mab related 93B)
- dmrt99B (doublesex-Mab related 99B)
- dsx (doublesex)

Gene group: Zinc finger transcription factors (ZN-TF)
Identifier: FBgg0000729
Parent terms: subgroup of Transcription factors (TFS)
Child terms with annotated genes: C4 zinc finger transcription factors (ZNC4) (26); C2h2 zinc finger transcription factors (ZF-C2H2) (272); Dmrt transcription factors (DMRT) (4)
